Gene list: positive regulation of synapse assembly (GO:0051965)
Species: Drosophila melanogaster
Database: FlyEnrichr library GO Biological Process 2018
Set type: genes annotated to a Gene Ontology biological process

Genes (39):
Abp1 Ank2 Arfip Arp2 Arp3 cac Cals caz cpb dlg1 gbb Mad Med mnb Nedd4 nmo Octbeta2R Pak Pak3 Pi3K92E Rheb RhoGAP68F RhoGAP92B rictor sax
Sdc Sec8 simj Sin1 Snx16 spas stau Synd tkv Top3beta mTor trio Trpml wit
